Organism: Caenorhabditis elegans
Source: Gene Ontology annotations
Aspect: biological process
Evidence codes: IMP mutant phenotype

Genes annotated directly (10):
- cnd-1 (Neurogenic differentiation factor 1): involved in, IMP PMID:10976055
- fln-1 (Calponin-homology (CH) domain-containing protein;FiLamiN (actin binding protein) homolog): involved in, IMP PMID:25358863
- ina-1 (Integrin alpha ina-1): involved in, IMP PMID:9247263
- lin-11 (Protein lin-11): involved in, IMP PMID:8325236
- mab-20 (Semaphorin-2A): involved in, IMP PMID:10648234; IMP PMID:25358863
- mup-2 (Troponin T): involved in, IMP PMID:11290717
- plx-2 (Plexin-2): involved in, IMP PMID:25358863
- spon-1 (Spondin-1): involved in, IMP PMID:18614580
- ten-1 (EGF-like domain-containing protein;Teneurin-1;Tox-GHH domain-containing protein): involved in, IMP PMID:15936327
- unc-76 (MitMem_reg domain-containing protein;UNC-76): involved in, IMP PMID:9096408

GO term: axonal fasciculation
The collection of axons into a bundle of rods, known as a fascicle.
Identifier: GO:0007413
Parent terms: is a neuron recognition; is a neuron projection fasciculation; part of axon development
